Organism: Caenorhabditis elegans
Source: WormEnrichr library Coexpression Predicted GO Molecular Function 2018
Set type: genes predicted for the term from their co-expression with genes already linked to it

Genes (162):
abt-1, abt-5, acdh-8, acl-13, air-1, ant-1.3, ant-1.4, B0207.7, B0218.5, B0524.2, best-11, best-12, best-25, best-26, best-6, C03C10.2, C05C12.1, C06A8.6, C08F8.6, C09B9.85, C09D4.3, C10G11.8, C14A4.13, C14C10.1, C18H7.4,
C25A8.5, C26E6.1, C27D6.11, C27D8.1, C28A5.6, C33F10.12, C34B2.3, C35E7.10, C49C8.1, C50F4.10, C50H2.7, C52E4.7, C55B7.10, C55C3.4, C55C3.8, C56A3.8, C56G2.5, catp-4, cbs-2, cdc-25.4, cic-1, clp-3, clp-6, cpb-2, cpna-3,
cysl-4, D2024.1, D2045.5, elo-8, F21F3.2, F22B3.8, F23C8.8, F25F2.1, F26A1.3, F26E4.5, F33D11.7, F35C11.3, F36H12.9, F37A4.5, F38E1.3, F41G3.5, F53A2.11, F53C3.1, F57B9.8, F59A3.8, F59A6.4, fer-1, fog-3, frk-1, glna-3,
gskl-2, H05L14.1, htas-1, K06H7.8, K07A3.3, K09B11.5, K09E4.1, K11C4.1, kin-21, kin-24, kin-26, kin-5, klp-17, kmo-2, M05D6.1, M7.7, marc-1, marc-2, mib-1, nkb-2, nte-2, ntp-1, paf-1, pck-3, R10D12.10,
R11E3.1, R13H9.6, rnh-1.1, scrm-5, scrm-6, scrm-7, spe-4, spe-41, spe-44, spe-55, spe-6, spe-8, swt-4, T05A7.6, T05C12.1, T05F1.8, T06C10.3, T11F8.4, T15B12.2, T19D12.5, T21G5.1, T25B9.4, T25B9.5, tag-191, tag-314,
tag-344, ttbk-2.1, ttbk-2.2, ttbk-8.1, ttbk-8.2, twk-37, ubc-24, uggt-2, W01B6.5, W02B12.12, W03A5.1, W03G9.5, W06F12.3, wht-4, wht-5, wht-6, wht-8, Y106G6E.1, Y116A8C.24, Y38H8A.4, Y43C5B.2, Y44A6D.5, Y52D5A.2, Y69E1A.3, Y69F12A.1,
Y73B6A.1, ZC581.2, ZC581.7, zipt-11, ZK354.2, ZK354.6, ZK507.1, ZK507.3, ZK622.1, ZK666.8, ZK945.8, ZK970.8

Gene set: palmitoyltransferase activity (GO:0016409)
